chitin deposition: normal
Saccharomyces cerevisiae S288C, Saccharomyces Genome Database phenotype annotations

The pattern of chitin deposition in the cell wall.

Genes whose perturbation gives this phenotype (76):
- AIM34 (Aim34p): null, systematic mutation set, Chitin level (nmole GlcNAc/mg dry weight): 14.1 PMID:15715908
- AST1 (Ast1p): null, systematic mutation set, Chitin level (nmole GlcNAc/mg dry weight): 16.6 PMID:15715908
- ATP17 (F1F0 ATP synthase subunit f): null, systematic mutation set, Chitin level (nmole GlcNAc/mg dry weight): 17.5 PMID:15715908
- BRE1 (E3 ubiquitin-protein ligase BRE1): null, systematic mutation set, Chitin level (nmole GlcNAc/mg dry weight): 16.6 PMID:15715908
- BUD16 (putative pyridoxal kinase BUD16): null, systematic mutation set, Chitin level (nmole GlcNAc/mg dry weight): 17.7 PMID:15715908
- BUD20 (Bud20p): null, systematic mutation set, Chitin level (nmole GlcNAc/mg dry weight): 17.9 PMID:15715908
- CDC26 (anaphase promoting complex subunit CDC26): null, systematic mutation set, Chitin level (nmole GlcNAc/mg dry weight): 14.6 PMID:15715908
- CLB3 (B-type cyclin CLB3): null, systematic mutation set, Chitin level (nmole GlcNAc/mg dry weight): 15.3 PMID:15715908
- CLN2 (cyclin CLN2): null, systematic mutation set, Chitin level (nmole GlcNAc/mg dry weight): 16.6 PMID:15715908
- CNB1 (calcineurin regulatory subunit B): null, systematic mutation set, Chitin level (nmole GlcNAc/mg dry weight): 15.4 PMID:15715908
- CUE3 (Cue3p): null, systematic mutation set, Chitin level (nmole GlcNAc/mg dry weight): 14.7 PMID:15715908
- DBF2 (serine/threonine-protein kinase DBF2): null, systematic mutation set, Chitin level (nmole GlcNAc/mg dry weight): 17.6 PMID:15715908
- ECM21 (Ecm21p): null, systematic mutation set, Chitin level (nmole GlcNAc/mg dry weight): 16.2 PMID:15715908
- ELO1 (fatty acid elongase ELO1): null, systematic mutation set, Chitin level (nmole GlcNAc/mg dry weight): 14.6 PMID:15715908
- EMP24 (Emp24p): null, systematic mutation set, Chitin level (nmole GlcNAc/mg dry weight): 14.8 PMID:15715908
- FPS1 (Fps1p): null, systematic mutation set, Chitin level (nmole GlcNAc/mg dry weight): 17.6 PMID:15715908
- HAP2 (transcription activator HAP2): null, systematic mutation set, Chitin level (nmole GlcNAc/mg dry weight): 17.8 PMID:15715908
- HBT1 (Hbt1p): null, systematic mutation set, Chitin level (nmole GlcNAc/mg dry weight): 14.2 PMID:15715908
- HPM1 (protein-histidine N-methyltransferase): null, systematic mutation set, Chitin level (nmole GlcNAc/mg dry weight): 16 PMID:15715908
- HXT8 (hexose transporter HXT8): null, systematic mutation set, Chitin level (nmole GlcNAc/mg dry weight): 13.8 PMID:15715908
- IPK1 (inositol pentakisphosphate 2-kinase): null, systematic mutation set, Chitin level (nmole GlcNAc/mg dry weight): 18 PMID:15715908
- IXR1 (DNA-binding transcription repressor IXR1): null, systematic mutation set, Chitin level (nmole GlcNAc/mg dry weight): 15.1 PMID:15715908
- LAT1 (dihydrolipoyllysine-residue acetyltransferase): null, systematic mutation set, Chitin level (nmole GlcNAc/mg dry weight): 15.9 PMID:15715908
- LEA1 (U2 snRNP complex subunit LEA1): null, systematic mutation set, Chitin level (nmole GlcNAc/mg dry weight): 17.3 PMID:15715908
- LGE1 (Lge1p): null, systematic mutation set, Chitin level (nmole GlcNAc/mg dry weight): 17.6 PMID:15715908
- LSM6 (U4/U6-U5 snRNP complex subunit LSM6): null, systematic mutation set, Chitin level (nmole GlcNAc/mg dry weight): 16.5 PMID:15715908
- LST4 (Lst4p): null, systematic mutation set, Chitin level (nmole GlcNAc/mg dry weight): 15.8 PMID:15715908
- MSN5 (karyopherin MSN5): null, systematic mutation set, Chitin level (nmole GlcNAc/mg dry weight): 15.1 PMID:15715908
- MUM2 (Mum2p): null, systematic mutation set, Chitin level (nmole GlcNAc/mg dry weight): 15.5 PMID:15715908
- NUC1 (ribonuclease): null, systematic mutation set, Chitin level (nmole GlcNAc/mg dry weight): 13.7 PMID:15715908
- OPI3 (bifunctional phosphatidyl-N-methylethanolamine N-methyltransferase/phosphatidyl-N-dimethylethanolamine N-methyltransferase): null, systematic mutation set, Chitin level (nmole GlcNAc/mg dry weight): 17.4 PMID:15715908
- PAT1 (deadenylation-dependent mRNA-decapping factor PAT1): null, systematic mutation set, Chitin level (nmole GlcNAc/mg dry weight): 13.9 PMID:15715908
- PAU24 (seripauperin PAU24): null, systematic mutation set, Chitin level (nmole GlcNAc/mg dry weight): 17.3 PMID:15715908
- PDA1 (pyruvate dehydrogenase (acetyl-transferring) subunit E1 alpha): null, systematic mutation set, Chitin level (nmole GlcNAc/mg dry weight): 15.1 PMID:15715908
- PDC1 (indolepyruvate decarboxylase 1): null, systematic mutation set, Chitin level (nmole GlcNAc/mg dry weight): 14.1 PMID:15715908
- PEA2 (Pea2p): null, systematic mutation set, Chitin level (nmole GlcNAc/mg dry weight): 13.7 PMID:15715908
- PEX22 (ubiquitin-protein transferase activating protein PEX22): null, systematic mutation set, Chitin level (nmole GlcNAc/mg dry weight): 15.7 PMID:15715908
- PEX6 (AAA family ATPase peroxin 6): null, systematic mutation set, Chitin level (nmole GlcNAc/mg dry weight): 13.9 PMID:15715908
- PMP3 (Pmp3p): null, systematic mutation set, Chitin level (nmole GlcNAc/mg dry weight): 14 PMID:15715908
- PRE9 (proteasome core particle subunit alpha 3): null, systematic mutation set, Chitin level (nmole GlcNAc/mg dry weight): 16 PMID:15715908
- PRM3 (pheromone-regulated protein PRM3): null, systematic mutation set, Chitin level (nmole GlcNAc/mg dry weight): 15.2 PMID:15715908
- RAD34 (Rad34p): null, systematic mutation set, Chitin level (nmole GlcNAc/mg dry weight): 16.9 PMID:15715908
- RGD1 (GTPase-activating protein RGD1): null, systematic mutation set, Chitin level (nmole GlcNAc/mg dry weight): 16.6 PMID:15715908
- RGL1 (Rgl1p): null, systematic mutation set, Chitin level (nmole GlcNAc/mg dry weight): 17.4 PMID:15715908
- RPA34 (DNA-directed RNA polymerase I subunit RPA34): null, systematic mutation set, Chitin level (nmole GlcNAc/mg dry weight): 15.1 PMID:15715908
- RPE1 (ribulose-phosphate 3-epimerase RPE1): null, systematic mutation set, Chitin level (nmole GlcNAc/mg dry weight): 15.5 PMID:15715908
- RPL14A (60S ribosomal protein eL14 RPL14A): null, systematic mutation set, Chitin level (nmole GlcNAc/mg dry weight): 14 PMID:15715908
- RVS167 (amphiphysin): null, systematic mutation set, Chitin level (nmole GlcNAc/mg dry weight): 17.8 PMID:15715908
- SHC1 (Shc1p): null, systematic mutation set, Chitin level (nmole GlcNAc/mg dry weight): 14.4 PMID:15715908
- SHE9 (She9p): null, systematic mutation set, Chitin level (nmole GlcNAc/mg dry weight): 17.9 PMID:15715908
- SHS1 (septin SHS1): null, systematic mutation set, Chitin level (nmole GlcNAc/mg dry weight): 18.1 PMID:15715908
- SKI2 (SKI complex RNA helicase subunit SKI2): null, systematic mutation set, Chitin level (nmole GlcNAc/mg dry weight): 14.9 PMID:15715908
- SLM3 (tRNA-5-taurinomethyluridine 2-sulfurtransferase): null, systematic mutation set, Chitin level (nmole GlcNAc/mg dry weight): 16.9 PMID:15715908
- SMY1 (Smy1p): null, systematic mutation set, Chitin level (nmole GlcNAc/mg dry weight): 15.1 PMID:15715908
- SPA2 (Spa2p): null, systematic mutation set, Chitin level (nmole GlcNAc/mg dry weight): 17.1 PMID:15715908
- SPF1 (ion-transporting P-type ATPase SPF1): null, systematic mutation set, Chitin level (nmole GlcNAc/mg dry weight): 17.9 PMID:15715908
- SPT8 (SAGA complex subunit SPT8): null, systematic mutation set, Chitin level (nmole GlcNAc/mg dry weight): 18 PMID:15715908
- SRV2 (adenylate cyclase-binding protein): null, systematic mutation set, Chitin level (nmole GlcNAc/mg dry weight): 13 PMID:15715908
- SWI3 (Swi3p): null, systematic mutation set, Chitin level (nmole GlcNAc/mg dry weight): 15.2 PMID:15715908
- SWI4 (SBF complex DNA-binding subunit SWI4): null, systematic mutation set, Chitin level (nmole GlcNAc/mg dry weight): 17.4 PMID:15715908
- TYR1 (prephenate dehydrogenase (NADP(+))): null, systematic mutation set, Chitin level (nmole GlcNAc/mg dry weight): 17.5 PMID:15715908
- UBI4 (ubiquitin): null, systematic mutation set, Chitin level (nmole GlcNAc/mg dry weight): 15.8 PMID:15715908
- UBP13 (ubiquitin-specific protease UBP13): null, systematic mutation set, Chitin level (nmole GlcNAc/mg dry weight): 15.9 PMID:15715908
- VAM7 (Vam7p): null, systematic mutation set, Chitin level (nmole GlcNAc/mg dry weight): 13.9 PMID:15715908
- VPS17 (retromer subunit VPS17): null, systematic mutation set, Chitin level (nmole GlcNAc/mg dry weight): 15.8 PMID:15715908
- VPS29 (retromer subunit VPS29): null, systematic mutation set, Chitin level (nmole GlcNAc/mg dry weight): 16 PMID:15715908
- VPS35 (retromer subunit VPS35): null, systematic mutation set, Chitin level (nmole GlcNAc/mg dry weight): 16.2 PMID:15715908
- VPS5 (sorting nexin 1): null, systematic mutation set, Chitin level (nmole GlcNAc/mg dry weight): 17.6 PMID:15715908
- YBR209W (uncharacterized protein): null, systematic mutation set, Chitin level (nmole GlcNAc/mg dry weight): 14.7 PMID:15715908
- YCX1 (Ycx1p): null, systematic mutation set, Chitin level (nmole GlcNAc/mg dry weight): 14.1 PMID:15715908
- YDL032W: null, systematic mutation set, Chitin level (nmole GlcNAc/mg dry weight): 18 PMID:15715908
- YDR248C (gluconokinase): null, systematic mutation set, Chitin level (nmole GlcNAc/mg dry weight): 15.5 PMID:15715908
- YGL152C: null, systematic mutation set, Chitin level (nmole GlcNAc/mg dry weight): 14.3 PMID:15715908
- YME1 (i-AAA protease YME1): null, systematic mutation set, Chitin level (nmole GlcNAc/mg dry weight): 15.7 PMID:15715908
- YNL235C: null, systematic mutation set, Chitin level (nmole GlcNAc/mg dry weight): 17.7 PMID:15715908
- YPR053C (uncharacterized protein): null, systematic mutation set, Chitin level (nmole GlcNAc/mg dry weight): 15.9 PMID:15715908
